Organism: Mus musculus
Source: miEAA, GO Annotations indirect mature

microRNAs (32):
mmu-miR-101a-3p mmu-miR-101b-3p mmu-miR-106a-5p mmu-miR-107-3p mmu-miR-129-5p mmu-miR-144-3p mmu-miR-15a-5p mmu-miR-17-3p mmu-miR-188-3p mmu-miR-199a-5p mmu-miR-20b-5p mmu-miR-210-3p mmu-miR-223-3p mmu-miR-26a-5p mmu-miR-30a-5p mmu-miR-30b-5p mmu-miR-30c-5p mmu-miR-30d-5p mmu-miR-30e-5p mmu-miR-31-5p mmu-miR-344d-3p mmu-miR-344e-3p mmu-miR-344f-5p mmu-miR-369-3p mmu-miR-374b-5p
mmu-miR-384-5p mmu-miR-410-3p mmu-miR-5101 mmu-miR-669f-3p mmu-miR-673-5p mmu-miR-741-3p mmu-miR-802-5p

microRNA set: glandular epithelial cell maturation (GO:0002071)
